Relations of Homo sapiens UBE2A in MSigDB transcription factor motif sets, through Pathway Commons

UBE2A has its expression controlled by LEF1; NFE2L1; PAX2; PAX4; SP1; ZIC2.